Disease: cataract 12 multiple types
Species: Homo sapiens
Database: Alliance of Genome Resources disease annotations
Description: A cataract that has material basis in heterozygous mutation in the gene encoding beaded filament structural protein-2 (BFSP2) on chromosome 3q22.
Identifier: DOID:0110239
Synonyms: autosomal dominant cataract, multiple types 1; BFSP2-RELATED CONDITION; CTRCT12
Parent terms: is a autosomal dominant disease; is a cataract
Evidence codes: IAGP association of genotype and phenotype

Associated genes (1):
- BFSP2 (beaded filament structural protein 2): implicated, IAGP
